Organism: Rattus norvegicus
Source: Gene Ontology annotations
Aspect: biological process
Evidence codes: IEA electronic annotation

Genes annotated directly (1):
- Dut (deoxyuridine triphosphatase): involved in, IEA

Further genes annotated to more specific terms (11):
Cmpk1 Shmt1 Cdadc1 Cmpk2 Tbpl1 Tyms Dtymk Rrm1 Dctd Rrm2 Nme3

GO term: pyrimidine deoxyribonucleotide biosynthetic process
The chemical reactions and pathways resulting in the formation of a pyrimidine deoxyribonucleotide, a compound consisting of nucleoside (a pyrimidine base linked to a deoxyribose sugar) esterified with a phosphate group at either the 3' or 5'-hydroxyl group of the sugar.
Identifier: GO:0009221
Synonyms: pyrimidine deoxyribonucleotide anabolism; pyrimidine deoxyribonucleotide biosynthesis; pyrimidine deoxyribonucleotide formation; pyrimidine deoxyribonucleotide synthesis
Parent terms: is a pyrimidine nucleotide biosynthetic process; is a pyrimidine deoxyribonucleotide metabolic process; is a 2'-deoxyribonucleotide biosynthetic process
Child terms with annotated genes: dUMP biosynthetic process (2); dUDP biosynthetic process (2); dUTP biosynthetic process (1); dTMP biosynthetic process (6); dTDP biosynthetic process (2); dTTP biosynthetic process (5); dCDP biosynthetic process (1)
